Ste11 map kinase kinase kinases (STE11-MAPKKK)
Drosophila melanogaster, FlyBase gene groups

Identifier: FBgg0000218
Parent terms: subgroup of Ste kinases (STE)

Members (2):
- Ask1 (Apoptotic signal-regulating kinase 1)
- Mekk1 (Mekk1)
